# 19621087-Table1c

Organism: Homo sapiens
Source: Harmonizome dataset GeneSigDB Published Gene Signatures
Set type: PubMedID
Association: gene-PubMedID associations by PubMedID of publication reporting gene signature
Measurement: association by data aggregation

Genes (44):
AATF, ADAM12, APPBP2, ARHGAP24, CAP2, CHD1, CHRDL1, CTDSPL2, DTL, EIF4E, ERBIN, FHDC1, FRAT2, FREM2, FRRS1L, FRZB, FSCN1, GREB1, GREB1L, HDLBP, ID2, IMPACT, KYNU, LPAR4, LRIG3,
LRP2, MAST4, MATN2, MCOLN3, MEF2C, NASP, NEBL, NR6A1, OLFML2A, PRTG, PTH2R, RANBP2, REPS1, RMND5A, SETD1A, SETD7, TNFAIP2, TPP2, UBE2D2

Study: PMID:19621087
Link: http://genesigdb.org/genesigdb/signaturedetail.jsp?signatureId=19621087-Table1c
